propylthiouracil
Homo sapiens, DSigDB

Evidence: text mining of abstracts

Genes named with it (14):
- SLC5A5 (solute carrier family 5 member 5): PMID 23174149, 23174149, 24034824, 22853729, 22853729, 21800831
- SOD1 (superoxide dismutase 1): PMID 22987056, 22076484, 22544951, 21607622, 22993997, 22315592
- ATM (ATM serine/threonine kinase): PMID 22332800, 24341564, 23824415, 24662319, 22049174, 21162688
- INS (insulin): PMID 20730704, 22732210, 23198771, 25020498, 20934171, 19968812
- SLC7A1 (solute carrier family 7 member 1): PMID 22987056, 20123122, 21607622, 22315592, 22888365, 23398355
- PCNA (proliferating cell nuclear antigen): PMID 20123122, 23996757, 20093493, 20635587, 22919057, 23912381
- F9 (coagulation factor IX): PMID 21557234, 23548722, 24607656, 24329195, 20551074, 23900446
- TSHR (thyroid stimulating hormone receptor): PMID 20133453, 21590351, 23203166, 24782994, 20146656
- TNF (tumor necrosis factor): PMID 22993997, 20560816, 20560816, 24534949, 24534949
- GPX1 (glutathione peroxidase 1): PMID 22987056, 20123122, 21607622, 21607622, 23398355, 24811726
- MPO (myeloperoxidase): PMID 19851036, 23459653, 24252385, 19874374, 20605662, 23180038
- PRG4 (proteoglycan 4): PMID 22841764, 20086135, 22825922, 22544951, 21851752, 23032075
- BDNF-AS (BDNF antisense RNA): PMID 22253429, 22253429, 21530650, 21530650, 22870949
- TG (thyroglobulin): PMID 21422690, 21046362, 20093493, 24034824, 24279443, 23883148
